RGS13
Homo sapiens, miEAA, miRTarBase mature

microRNAs (2):
- hsa-miR-335-5p
- hsa-miR-146a-5p
